PMC5364060-NIHMS808256-supplement-supp table1.xlsx-LS Pathways Up - Genes-Interferon Alpha Response
Homo sapiens, Enrichr library Rummagene signatures

Study: PMC5364060
Set type: gene sets mined from supplementary tables of open-access papers
Resource: https://rummagene.com/

Labelled up (23):
PLSCR1 NUB1 SP110 IL7 MX2 IRF2 IL4R IL15 SAMD9L PROCR SLC25A28 TENT5A CNP HERC6 OAS1 ISG15 MX1 PSMB8 IFI30 GMPR PSMA3 TMEM140 CASP8
